Organism: Homo sapiens
Source: miEAA, miRTarBase mature

microRNAs (1):
- hsa-miR-335-5p

microRNA set: CXorf58
